Organism: Homo sapiens
Source: Gene Ontology annotations
Aspect: molecular function
Evidence codes: IDA direct assay; IEA electronic annotation; ISS sequence or structural similarity

Genes annotated directly (3):
- ADIPOR1: enables, IDA PMID:12802337; IEA
- ADIPOR2: enables, IDA PMID:12802337; IEA
- CDH13 (cadherin 13): enables, ISS; IEA

GO term: adiponectin binding
Binding to adiponectin, a protein hormone produced by adipose tissue that modulates a number of metabolic processes, including glucose regulation and fatty acid catabolism.
Identifier: GO:0055100
Parent terms: is a protein binding; is a hormone binding
